# multiple mitochondrial dysfunctions syndrome 2

Organism: Danio rerio
Source: Alliance of Genome Resources disease annotations
Evidence codes: IEA electronic annotation

A multiple mitochondrial dysfunctions syndrome that is characterized by increased serum glycine and lactate, developmental regression in infancy, an encephalopathic disease course with seizures, spasticity, loss of head control, and abnormal movement, and has material basis in autosomal recessive inheritance of homozygous mutation in the bolA family member 3 gene on chromosome 2p13.

Associated genes (1):
- bola3 (bolA family member 3): implicated via orthology, IEA based on BOLA3 (Hsa)

Identifier: DOID:0080134
Synonyms: BOLA3 deficiency; MMDS2; multiple mitochondrial dysfunctions syndrome 2 with hyperglycinemia
Parent terms: is a autosomal recessive disease; is a multiple mitochondrial dysfunctions syndrome; is a glycine encephalopathy
